Relations of Homo sapiens ASGR1 in MSigDB transcription factor motif sets, through Pathway Commons

ASGR1 has its expression controlled by CEBPA; CEBPB; MAZ.